# presumptive mesoderm

Organism: Danio rerio
Source: ZFIN single-gene phenotypes, by affected structure or process
Aspect: zebrafish anatomy

Presumptive structure fated to become mesoderm. Determined by fate mapping.

Genes whose perturbation gives this phenotype (10):
- bptf (bromodomain PHD finger transcription factor): (ventro-lateral region decreased amount) w25Tg + MO2-bptf + MO3-bptf ZDB-PUB-150605-3
- clocka (clock circadian regulator a): (decreased amount) AB + MO1-clocka ZDB-PUB-170709-3
- dcaf1 (ddb1 and cul4 associated factor 1): (increased amount) WT + MO1-dcaf1 ZDB-PUB-190712-9
- dnm2a (dynamin 2a): (decreased length) WT + MO1-dnm2a ZDB-PUB-070409-26
- eaf1 (ELL associated factor 1): (increased distribution) eaf1<hza1/hza1> ZDB-PUB-170910-4
- nanog (nanog homeobox): (decreased amount) nanog<m1435/m1435> ZDB-PUB-171204-8
- net1 (neuroepithelial cell transforming 1): (decreased amount) TU + MO1-net1 ZDB-PUB-170806-6; (ventro-lateral region decreased distribution) w25Tg + MO1-net1 ZDB-PUB-161204-10; (ventro-lateral region decreased amount) w25Tg + MO1-net1 ZDB-PUB-161204-10; 2 more
- smyd3 (SET and MYND domain containing 3): (ventral region decreased amount) AB + MO1-smyd3 ZDB-PUB-210603-22
- wnt8a (wingless-type MMTV integration site family, member 8a): (wholly dorsalized) WT + MO1-wnt8a + MO2-wnt8a ZDB-PUB-011116-4; (nucleus absent) AB/TU + MO2-wnt8a ZDB-PUB-141106-9
- znf281b (zinc finger protein 281b): (decreased amount) AB/TU + CRISPR1-znf281b ZDB-PUB-240921-5

Further genes annotated to more specific terms (8):
tbx16, cdkn2aip, tdgf1, piwil2, dns, pitx2, zdhhc13, tbxta

Identifier: ZFA:0001377
Parent terms: is a presumptive structure
Child terms with annotated genes: presumptive dorsal mesoderm (2); presumptive paraxial mesoderm (3); presumptive ventral mesoderm (5)
